# 3-isopropylmalate dehydrogenase activity

Organism: Aspergillus nidulans FGSC A4
Source: Gene Ontology annotations
Aspect: molecular function
Evidence codes: IBA biological aspect of ancestor; IEA electronic annotation

Catalysis of the reaction: (2R,3S)-3-isopropylmalate + NAD+ = 4-methyl-2-oxopentanoate + CO2 + NADH.

Genes annotated directly (4):
- ANIA_02793 (3-isopropylmalate dehydrogenase B): enables, IBA; IEA
- ANIA_04003 (isocitrate/isopropylmalate dehydrogenase family protein): enables, IBA
- ANIA_04822 (putative tartrate dehydrogenase): enables, IBA
- leu2A (3-isopropylmalate dehydrogenase LEU2): enables, IBA; IEA

Identifier: GO:0003862
Parent terms: is a oxidoreductase activity, acting on the CH-OH group of donors, NAD or NADP as acceptor
